Structure: transmedullary Y neuron TmY5a
Species: Drosophila melanogaster
Database: Alliance of Genome Resources curated wild-type expression
Description: Transmedullary Y narrow field neuron that terminates with both fine and bleb-type arborizations in lobula layers 4, 5 and 6, and in lobula plate layer 3, but only has fine arborizations in lobula plate layer 1. It displays both fine and bleb-type arborizations in medulla layers M6 and M8, and has fine arborizations in medulla layers M2, M3, M4, M5 and M9 (Morante and Desplan, 2008; Fischbach and Dittrich (1989). It is glutamatergic (Davis et al., 2020).
Identifier: FBbt:00003823
Synonyms: TmY5a
Parent terms: is a transmedullary Y neuron; is a narrow field transmedullary neuron; is a Notch OFF hemilineage secondary neuron; is a adult glutamatergic neuron

Genes expressed here (2):
- ey (eyeless): (adult stage, in situ reporter) PMID:18403201
- kn (knot): (adult stage, in situ reporter) PMID:31939737
